Phenotype: mesonephric podocyte
Organism: Danio rerio
Source: ZFIN single-gene phenotypes, by affected structure or process
Aspect: zebrafish anatomy
Podocyte that is part of the kidney (mesonephros).
Identifier: ZFA:0001674
Parent terms: is a podocyte; part of renal glomerulus

Genes whose perturbation gives this phenotype (2):
- cfl1 (cofilin 1): (structure) AB + MO1-cfl1 ZDB-PUB-100929-28; (structure) cfl1<hi3736aTg/hi3736aTg> (AB) ZDB-PUB-100929-28
- nphs1 (NPHS1 adhesion molecule, nephrin): (lacks all parts of type mesonephric podocyte slit diaphragm) nphs1<mss103/mss103> (AB) ZDB-PUB-221004-9; (podocyte foot increased width) nphs1<mss103/mss103> (AB) ZDB-PUB-221004-9; (mesonephric podocyte development decreased process quality) nphs1<mss103/mss103> (AB) ZDB-PUB-221004-9; 3 more
